Gene list: PMC6694122-41467 2019 11591 MOESM7 ESM.xlsx-b GATA2 R361 Mutant-Cell DEGs-Gene GATA2
Species: Homo sapiens
Database: Enrichr library Rummagene transcription factors
Study: PMC6694122
Set type: gene sets mined from supplementary tables of open-access papers
Resource: https://rummagene.com/

Genes (327):
ACTN1, ADGRE2, ADGRE5, AHNAK, AHR, AKIRIN2, ANGPT1, ANKRD28, ANXA1, ANXA2, ANXA2P2, AP1S2, APLP2, ARHGDIB, ARL6IP5, ARPC1B, ARPC2, ARPC3, ATP2B1, ATP8B4, BEX4, BNIP3L, BTG2, C1QTNF4, CALCOCO2,
CALCRL, CALM2, CALR, CAMK1D, CARD19, CAST, CCNI, CCS, CD24, CD34, CD37, CD38, CD44, CD47, CD52, CD74, CD82, CD9, CD99, CDCA7, CDK6, CDKN2C, CFD, CHD2, CHRFAM7A,
CHRNA7, CIRBP, CLIC1, CNST, COMMD7, CRIP1, CRIP2, CSF3R, CST3, CSTA, CSTB, CTSG, DAPK1, DAZAP2, DDAH2, DDX5, DHFR, DHFR2, DOCK8, DSTN, DUT, EEF1D, EGFL7, EIF1, ELANE,
ELMO1, EMB, EMP3, EREG, ETS2, FABP5, FABP5P3, FBL, FCER1G, FGFR1OP2, FLOT2, FOS, FOSB, FTH1, FYRD1, GAMT, GATA2, GLIPR1, GLIPR2, GPAT3, GPSM3, GPX1, GUCY1A1, H2AC18, H2AC19,
H2AC4, H2AC8, H2AZ1, H3-3A, H3-5, HACD4, HCST, HEATR5B, HELLS, HLA-DMA, HLA-DRA, HLA-DRB1, HLA-DRB3, HLA-DRB4, HLA-DRB5, HMGA1, HMGB2, HMGN2, HNRNPA1, HNRNPA1L2, HNRNPA1L3, HSPD1, IDS, IGFBP2, IGLL1,
IGLL5, IL1RAP, IQGAP2, ITM2C, JUNB, KLF2, KLF6, KRT17, LAT2, LGALS1, LIMD2, LMNA, LPXN, LRP10, LRRFIP1, LRRFIP2, LTBP1, LYN, MAMDC2, MATK, MBNL1, MBOAT7, MCM4, MDK, MEF2C,
MIF, MLLT3, MPO, MT-ATP8, MT-CO1, MT-CYB, MT-ND3, MT-ND4L, MYADM, MYL12A, MYL12B, MYL6, MYO1G, N4BP2L2, NABP1, NAP1L1, NCF4, NCOA4, NDFIP1, NFE2, NFKBIA, NPM1, NPTX2, NPW, NR3C1,
NUCLEOLIN, OAZ1, PBXIP1, PCLAF, PCMTD1, PCNA, PDLIM1, PHYKPL, PIM1, PLP2, PNISR, PNP, PNRC1, POLD4, PPA1, PRKCB, PRMT2, PRSS21, PRTN3, PTP4A3, PTPN6, PTPRC, R3HDM4, RAB37, RAB6A,
RAB6C, RAB6D, RABAC1, RAC1, RAC2, RANBP1, RASGRP4, RBPMS, RCSD1, RGL2, RGS14, RHOB, RHOC, RHOG, RIN3, RNASE2, RNASE3, RNF11, RNF24, RPL13, RPL13A, RPL14, RPL17, RPL18, RPL18A,
RPL19, RPL21, RPL22, RPL23, RPL23A, RPL24, RPL27A, RPL32, RPL36, RPL36A, RPL37A, RPL37AP8, RPL38, RPL39, RPL7, RPL8, RPL9, RPLP1, RPLP2, RPS11, RPS12, RPS13, RPS15, RPS15A, RPS16,
RPS17, RPS18, RPS19, RPS2, RPS20, RPS21, RPS23, RPS24, RPS27A, RPS28, RPSA, RPSA2, RRM2, RSRP1, RTN4, RXFP1, S100A10, S100A11, S100A4, S100A6, SARAF, SAT1, SCN9A, SDCBP, SDCCAG8,
SELENOP, SEPTIN11, SFXN3, SH3BGRL, SH3BGRL3, SMIM24, SMYD3, SOCS2, SPI1, SQSTM1, SRGN, SSBP2, STAB1, STARD3NL, STAT6, STING1, STK4, STX7, SVIL, TAGLN2, TAOK3, TESPA1, TFPI, TIMP1, TK1,
TLE5, TM4SF1, TMEM106C, TMSB10, TMSB4X, TNFRSF4, TPM4, TRAPPC1, TSC22D3, TSPAN2, TSPO, TUBA1A, TUBB6, TYMS, TYROBP, UBA52, UBE2B, UCP2, UHRF1, UQCRH, UQCRHL, VIM, VPS29, VSIR, YWHAZ,
ZFP36L2, ZWINT
